Organism: Homo sapiens
Source: MSigDB 2026.2.Hs, GO biological process

Members (10):
- CD46 (CD46 molecule)
- CR1L (complement C3b/C4b receptor 1 like)
- TREM2 (triggering receptor expressed on myeloid cells 2)
- FCGR2B (Fc gamma receptor IIb)
- C4BPB (complement component 4 binding protein beta)
- CR1 (complement C3b/C4b receptor 1 (Knops blood group))
- CR2 (complement C3d receptor 2)
- SUSD4 (sushi domain containing 4)
- FOXJ1 (forkhead box J1)
- C4BPA (complement component 4 binding protein alpha)

Set: GOBP_REGULATION_OF_HUMORAL_IMMUNE_RESPONSE_MEDIATED_BY_CIRCULATING_IMMUNOGLOBULIN
regulation of humoral immune response mediated by circulating immunoglobulin
Exact source: GO:0002923
